mitochondrial mRNA catabolic process
Caenorhabditis elegans, Gene Ontology annotations

The chemical reactions and pathways resulting in the breakdown of mRNA transcribed from the mitochondrial genome and occurring in the mitochondrion.

Identifier: GO:0000958
Parent terms: is a mitochondrial RNA catabolic process; is a mRNA catabolic process
Aspect: biological process
Evidence codes: IBA biological aspect of ancestor

Genes annotated directly (1):
- pnpt-1 (polyribonucleotide nucleotidyltransferase): involved in, IBA
